# pharyngeal arch (part 3 of 3)

Organism: Xenopus laevis
Source: Alliance of Genome Resources curated wild-type expression

One of a series of bony or cartilaginous arches that develop in the walls of the mouth cavity and pharynx of the embryo.

Genes expressed here, continued:
- ppp2r5e.S: (NF stage 33 and 34, RNA in situ) PMID:14522869
- pqbp1.L: (NF stage 32, RNA in situ) PMID:25209246
- prc1.S: (NF stage 27, RNA in situ) PMID:18207743
- prdm1.L: (NF stage 22 to 40, RNA in situ) PMID:30157169
- prdm10.S: (NF stage 31, RNA in situ) PMID:25690332
- prdm16.S: (NF stage 35 and 36, RNA in situ) PMID:16574097; (NF stage 28, RNA in situ) PMID:16574097; 1 more
- prdm4.L: (NF stage 31, RNA in situ) PMID:25690332
- prdx1.S: (NF stage 35 and 36 to 37/38, RNA in situ) PMID:21920462; (NF stage 33 and 34, RNA in situ) PMID:21920462; 1 more
- prdx2.L: (NF stage 33 and 34, RNA in situ) PMID:21920462; (NF stage 29 and 30, RNA in situ) PMID:30191719; 2 more
- prdx3.S: (NF stage 35 and 36 to 37/38, RNA in situ) PMID:21920462; (NF stage 23 to 24, RNA in situ) PMID:21920462; 2 more
- prdx5.L: (NF stage 23 to 24, RNA in situ) PMID:21920462; (NF stage 33 and 34, RNA in situ) PMID:21920462; 1 more
- prdx6.S: (NF stage 23 to 24, RNA in situ) PMID:21920462; (NF stage 33 and 34, RNA in situ) PMID:21920462
- prickle1.S: (NF stage 35 and 36, RNA in situ) PMID:22028899; (NF stage 32, RNA in situ) PMID:12128221
- prkag2.L: (NF stage 32, RNA in situ) PMID:22196400
- prkcsh.L: (NF stage 28 to 35/36, RNA in situ) PMID:26671672; (NF stage 28, RNA in situ) PMID:26671672
- prkd1.L: (NF stage 29 and 30, RNA in situ) PMID:15893974; (NF stage 10 to 33/34, RNA in situ) PMID:30171710
- prmt1.S (protein arginine methyltransferase 1 S homeolog): (NF stage 26 to 32, RNA in situ) PMID:28634230
- prmt7.L: (NF stage 40, RNA in situ) PMID:30127333; (NF stage 33 and 34, RNA in situ) PMID:30127333
- prrx1.L: (NF stage 29 and 30, RNA in situ) PMID:29896701; (NF stage 33 and 34, RNA in situ) PMID:29896701
- prrx1.S: (NF stage 29 and 30, RNA in situ) PMID:9563915
- prrx2.L: (NF stage 33 and 34 to 37/38, RNA in situ) PMID:25446275; (NF stage 35 and 36, RNA in situ) PMID:29896701; 1 more
- ptbp1.S: (NF stage 33 and 34, RNA in situ) PMID:23124965; (NF stage 24, RNA in situ) PMID:23124965
- ptbp3.S: (NF stage 24, RNA in situ) PMID:23124965; (NF stage 33 and 34, RNA in situ) PMID:23124965
- ptch1.L: (NF stage 35 and 36, RNA in situ) PMID:16687448
- ptch1.S: (NF stage 37 and 38, RNA in situ) PMID:12921735; (NF stage 41, RNA in situ) PMID:12620982; 1 more
- ptch2.L: (NF stage 41, RNA in situ) PMID:12620982
- pten.L (phosphatase and tensin homolog L homeolog): (NF stage 26 to 32, RNA in situ) PMID:28634230
- ptf1a.L: (NF stage 32, RNA in situ) PMID:19334283
- ptk7.L: (NF stage 29 and 30, RNA in situ) PMID:7655077; (NF stage 28, RNA in situ) PMID:7655077
- ptpn11b.L: (NF stage 28, RNA in situ) PMID:18647419
- ptpra.S: (NF stage 32, RNA in situ) PMID:9671944; (NF stage 27 to 32, RNA in situ) PMID:9671944
- purb.S: (NF stage 32, RNA in situ) PMID:22196400
- qki.S: (NF stage 29 and 30, RNA in situ) PMID:9303534
- rab11b.S: (NF stage 32, RNA in situ) PMID:20308572
- rac1.L: (NF stage 33 and 34, RNA in situ) PMID:12049773
- rad54l.S: (NF stage 28 to 35/36, RNA in situ) PMID:14729263
- rad54l2.L: (NF stage 28 to 35/36, RNA in situ) PMID:14729263; (NF stage 32, RNA in situ) PMID:14729263
- rai1.S (retinoic acid induced 1 S homeolog): (NF stage 33 and 34, RNA in situ) PMID:24878353
- ran.S: (NF stage 29 and 30, RNA in situ) PMID:25946333; (NF stage 29 and 30, RNA in situ) PMID:10906471; 1 more
- ranbp1.S: (NF stage 29 and 30, RNA in situ) PMID:10906471; (NF stage 28, RNA in situ) PMID:10906471
- rap1a.L: (NF stage 28, RNA in situ) PMID:29290587
- rara.L (retinoic acid receptor alpha L homeolog): (NF stage 33 and 34, RNA in situ) PMID:16839186; (NF stage 33 and 34, RNA in situ) PMID:27320915; 4 more
- rarb.L: (NF stage 33 and 34, RNA in situ) PMID:16839186; (NF stage 29 and 30, RNA in situ) PMID:16839186
- rarg.L: (NF stage 33 and 34, RNA in situ) PMID:27320915
- rarg.S: (NF stage 25, RNA in situ) PMID:16839186; (NF stage 29 and 30, RNA in situ) PMID:16839186; 2 more
- ras-dva1.L: (NF stage 45 to 46, RNA in situ) PMID:21056124
- rb1.S: (NF stage 26 to 29/30, RNA in situ) PMID:17188261
- rbbp4.L: (NF stage 33 and 34, RNA in situ) PMID:19877271
- rbfox2.S: (NF stage 27, RNA in situ) PMID:24801179
- rbm17.L: (NF stage 37 and 38, RNA in situ) PMID:15254896; (NF stage 28, RNA in situ) PMID:15254896
- rbm42.L (RNA binding motif protein 42 L homeolog): (NF stage 24 to 33/34, RNA in situ) PMID:25403746
- rbm4b.L: (NF stage 28, RNA in situ) PMID:18521943
- rbmx.S: (NF stage 25, RNA in situ) PMID:18521943
- rbp4l.L (retinol binding protein 4, like L homeolog): (NF stage 31 to 35/36, RNA in situ) PMID:22826267; (NF stage 27, RNA in situ) PMID:22826267
- rdh10.L: (NF stage 29 and 30, RNA in situ) PMID:20563993
- rdh10.S (retinol dehydrogenase 10 S homeolog): (NF stage 32, RNA in situ) PMID:19141675
- rdh16.L: (NF stage 27 to 35/36, RNA in situ) PMID:22826267
- rel.L: (NF stage 28, RNA in situ) PMID:9593716
- ret.S: (NF stage 35 and 36, RNA in situ) PMID:16574097; (NF stage 28, RNA in situ) PMID:9891877
- rfx7.L: (NF stage 29 and 30, RNA in situ) PMID:24530844
- rgma.L: (NF stage 35 and 36, RNA in situ) PMID:15671031
- rhob.S: (NF stage 27, RNA in situ) PMID:17049930; (NF stage 33 and 34, RNA in situ) PMID:17049930
- ric8a.S: (NF stage 28 to 32, RNA in situ) PMID:21726669
- ripply3.S: (NF stage 26, RNA in situ) PMID:22354841; (NF stage 33 and 34, RNA in situ) PMID:19247927
- rmnd5a.L (required for meiotic nuclear division 5 homolog A L homeolog): (NF stage 33 and 34, RNA in situ) PMID:35543155; (NF stage 33 and 34, RNA in situ) PMID:25793641
- rnmt.L: (NF stage 24, RNA in situ) PMID:27002806; (NF stage 35 and 36, RNA in situ) PMID:27002806; 2 more
- robo1.L: (NF stage 33 and 34 to 37/38, RNA in situ) PMID:19961927; (NF stage 29 and 30 to 32, RNA in situ) PMID:12203717
- robo3.L: (NF stage 33 and 34, RNA in situ) PMID:19961927
- rock2.L (Rho-associated, coiled-coil containing protein kinase 2 L homeolog): (NF stage 33 and 34, RNA in situ) PMID:21282601
- ror2.L: (NF stage 29 and 30 to 31, RNA in situ) PMID:19660447; (NF stage 28, RNA in situ) PMID:21663658
- rpf2.S: (NF stage 33 and 34 to 35/36, RNA in situ) PMID:15254896; (NF stage 24 to 26, RNA in situ) PMID:15254896
- rpl5.S (ribosomal protein L5 S homeolog): (NF stage 27, RNA in situ) PMID:10906471; (NF stage 29 and 30, RNA in situ) PMID:10906471
- rps3.L: (NF stage 25 to 32, RNA in situ) PMID:9375795; (NF stage 35 and 36, RNA in situ) PMID:9375795; 2 more
- rps3a.S: (NF stage 29 and 30, RNA in situ) PMID:10906471
- rtn2.L: (NF stage 29 and 30, RNA in situ) PMID:15765506; (NF stage 32, RNA in situ) PMID:22196400
- rtn3.L: (NF stage 33 and 34, RNA in situ) PMID:29158442
- runx2.L: (NF stage 35 and 36, RNA in situ) PMID:17474117; (NF stage 35 and 36, RNA in situ) PMID:20433948; 2 more
- rusc1.L: (NF stage 35 and 36, RNA in situ) PMID:27633991; (NF stage 33 and 34, RNA in situ) PMID:27633991
- ruvbl1.S: (NF stage 29 and 30, RNA in situ) PMID:10842076
- s1pr2.L: (NF stage 32, RNA in situ) PMID:20712001; (NF stage 40, RNA in situ) PMID:20712001
- s1pr2.S: (NF stage 32, RNA in situ) PMID:20712001; (NF stage 40, RNA in situ) PMID:20712001
- s1pr5.L: (NF stage 27, RNA in situ) PMID:20712001
- sall4.L: (NF stage 28, RNA in situ) PMID:15844096
- satb2.S: (NF stage 33 and 34, RNA in situ) PMID:25446275; (NF stage 33 and 34 to 37/38, RNA in situ) PMID:25446275
- sdc1.L: (NF stage 40, RNA in situ) PMID:8951790
- sdc2.L: (NF stage 33 and 34, RNA in situ) PMID:8951790; (NF stage 28, RNA in situ) PMID:8951790
- sdc3.L: (NF stage 33 and 34, RNA in situ) PMID:8951790
- sdcbp.L (syndecan binding protein L homeolog): (NF stage 31, RNA in situ) PMID:18256285
- sema3c.S: (NF stage 28 to 32, RNA in situ) PMID:18985750
- sema3f.L: (NF stage 28, RNA in situ) PMID:31813957
- sema3fl.L: (NF stage 23 to 27, RNA in situ) PMID:18985750; (NF stage 28 to 32, RNA in situ) PMID:18985750; 2 more
- sema4c.L: (NF stage 31, RNA in situ) PMID:18985750
- sema5b.S: (NF stage 37 and 38, RNA in situ) PMID:18985750
- sema6a.S: (NF stage 28 to 32, RNA in situ) PMID:18985750
- sema6d.L: (NF stage 28 to 32, RNA in situ) PMID:18985750; (NF stage 31, RNA in situ) PMID:16281171
- senp1.S: (NF stage 28, RNA in situ) PMID:15298680
- serpine2.L: (NF stage 11 to 26, RNA in situ) PMID:16172975
- set.S: (NF stage 28, RNA in situ) PMID:16426602
- sf3b4.S: (NF stage 28, RNA in situ) PMID:26874011; (NF stage 25 to 28, RNA in situ) PMID:26874011
- sfrp2.S (secreted frizzled-related protein 2 S homeolog): (NF stage 28, RNA in situ) PMID:15977180
- sh3bgr.L: (NF stage 28 to 29/30, RNA in situ) PMID:26116879
- sh3bp5l.L: (NF stage 27 to 28, RNA in situ) PMID:17981148; (NF stage 26 to 29/30, RNA in situ) PMID:17981148
- sh3rf1.S: (NF stage 22 to 66, RNA in situ) PMID:16125690
- shh.L: (NF stage 22 to 44, RNA in situ) PMID:16687448; (NF stage 33 and 34 to 35/36, RNA in situ) PMID:11128570; 6 more
- shisa2.L: (NF stage 33 and 34, RNA in situ) PMID:17065233; (NF stage 29 and 30, RNA in situ) PMID:16741873; 1 more
- sim1.L: (NF stage 32, RNA in situ) PMID:17320852
- sim2.S (SIM bHLH transcription factor 2 S homeolog): (NF stage 29 and 30 to 35/36, RNA in situ) PMID:11091086; (NF stage 35 and 36, RNA in situ) PMID:11091086
- six1.L: (NF stage 35 and 36, RNA in situ) PMID:11231090; (NF stage 28, RNA in situ) PMID:27940157
- six4.L (SIX homeobox 4 L homeolog): (NF stage 39, RNA in situ) PMID:11231090; (NF stage 26, RNA in situ) PMID:11231090; 1 more
- six4.S: (NF stage 26 to 27, RNA in situ) PMID:11231090
- six6.L: (NF stage 32 to 33/34, RNA in situ) PMID:27762356
- ski.S: (NF stage 29 and 30, RNA in situ) PMID:23441061
- skp1.L: (NF stage 29 and 30, RNA in situ) PMID:17651506
- skp2.L: (NF stage 33 and 34, RNA in situ) PMID:18081928
- slc19a1.L: (NF stage 29 and 30, RNA in situ) PMID:26144049
- slc27a3.L (solute carrier family 27 member 3 L homeolog): (NF stage 29 and 30, RNA in situ) PMID:15614765
- slc2a3.L: (unspecified stage, RNA in situ) PMID:18492243
- slc43a2.L: (NF stage 24, RNA in situ) PMID:21069826
- slc9a1.S: (NF stage 29 and 30, RNA in situ) PMID:18492243
- smad1.L (SMAD family member 1 L homeolog): (NF stage 10 to 26, RNA in situ) PMID:8756281
- smad1.S: (NF stage 29 and 30, RNA in situ) PMID:9076683; (NF stage 26 to 32, RNA in situ) PMID:28634230
- smad2.S (SMAD family member 2 S homeolog): (NF stage 29 and 30 to 35/36, RNA in situ) PMID:20807570; (NF stage 37 and 38, RNA in situ) PMID:15496439
- smad3.L: (NF stage 32, RNA in situ) PMID:21515365
- smarca2.L: (NF stage 32 to 35/36, RNA in situ) PMID:14729263
- smarca4.L: (NF stage 28 to 32, RNA in situ) PMID:14729263
- smarca4.S: (NF stage 25 to 33/34, RNA in situ) PMID:15576411; (NF stage 33 and 34, RNA in situ) PMID:15576411
- smarca5.L: (NF stage 35 and 36, RNA in situ) PMID:14729263; (NF stage 28 to 35/36, RNA in situ) PMID:14729263; 2 more
- smarcad1.L: (NF stage 28 to 35/36, RNA in situ) PMID:14729263; (NF stage 28, RNA in situ) PMID:14729263
- smarcal1.L: (NF stage 28 to 35/36, RNA in situ) PMID:14729263; (NF stage 28, RNA in situ) PMID:14729263
- smarce1.L: (NF stage 29 and 30, RNA in situ) PMID:12128220
- smo.L: (NF stage 41, RNA in situ) PMID:12620982
- smurf2.L: (NF stage 26, RNA in situ) PMID:11158580
- snai1.S: (NF stage 27, RNA in situ) PMID:30069871; (NF stage 29 and 30, RNA in situ) PMID:22691402; 1 more
- snai2.L: (NF stage 29 and 30, RNA in situ) PMID:22691402; (NF stage 39, RNA in situ) PMID:8305705; 4 more
- snca.L: (NF stage 29 and 30, RNA in situ) PMID:21761485; (NF stage 28, RNA in situ) PMID:21761485
- snrnp27.S: (NF stage 28, RNA in situ) PMID:15977180
- snrpe.L (small nuclear ribonucleoprotein polypeptide E L homeolog): (NF stage 28, RNA in situ) PMID:15893974
- socs3.L: (NF stage 24 to 33/34, RNA in situ) PMID:25403746; (NF stage 33 and 34, RNA in situ) PMID:25403746
- sox10.L: (NF stage 35 and 36, RNA in situ) PMID:16943273; (NF stage 26, RNA in situ) PMID:21795398; 5 more
- sox11.L: (NF stage 32, RNA in situ) PMID:30311321; (NF stage 26 to 28, RNA in situ) PMID:25286121; 2 more
- sox12.S: (NF stage 28, RNA in situ) PMID:25286121; (NF stage 26 to 28, RNA in situ) PMID:25286121
- sox13.S (SRY-box 13 S homeolog): (NF stage 32 to 35/36, RNA in situ) PMID:20308572
- sox2.L: (NF stage 29 and 30, RNA in situ) PMID:21896182; (NF stage 33 and 34 to 35/36, RNA in situ) PMID:22791896; 6 more
- sox3.S: (NF stage 28, RNA in situ) PMID:9739133; (NF stage 32 to 33/34, RNA in situ) PMID:15223346
- sox4.L: (NF stage 26 to 28, RNA in situ) PMID:25286121; (NF stage 41, RNA in situ) PMID:23874955; 3 more
- sox5.S: (NF stage 25, RNA in situ) PMID:25453832; (NF stage 35 and 36, RNA in situ) PMID:22764049
- sox7.L: (NF stage 33 and 34, RNA in situ) PMID:18472403
- sox8.L: (NF stage 35 and 36, RNA in situ) PMID:16943273
- sox9.L (SRY-box 9 L homeolog): (NF stage 42, RNA in situ) PMID:24058167; (NF stage 28, RNA in situ) PMID:27940157; 3 more
- sox9.S: (NF stage 32, RNA in situ) PMID:11807034; (NF stage 35 and 36 to 42, RNA in situ) PMID:24058167; 18 more
- spdl1.L: (NF stage 29 and 30, RNA in situ) PMID:15893974
- spred1.L: (tailbud stage, RNA in situ) PMID:15866160; (NF stage 32, RNA in situ) PMID:22196400
- spred2.L: (NF stage 32, RNA in situ) PMID:22196400
- spred2.S: (tailbud stage, RNA in situ) PMID:15866160
- spry1.L (sprouty RTK signaling antagonist 1 L homeolog): (tailbud stage, RNA in situ) PMID:15866160; (NF stage 32, RNA in situ) PMID:21062861; 1 more
- spry2.L: (NF stage 35 and 36, RNA in situ) PMID:22988910
- spry2.S: (tailbud stage, RNA in situ) PMID:15866160; (NF stage 28, RNA in situ) PMID:11331610; 5 more
- spry3.S: (NF stage 40, RNA in situ) PMID:21062861
- spry4.L: (NF stage 32, RNA in situ) PMID:21062861; (NF stage 32, RNA in situ) PMID:24823862
- src.S: (NF stage 28, RNA in situ) PMID:19123139; (NF stage 28 to 31, RNA in situ) PMID:19123139
- srcap.L: (NF stage 28 to 35/36, RNA in situ) PMID:14729263; (NF stage 29 and 30, RNA in situ) PMID:14729263
- srd5a2.L: (NF stage 33 and 34, RNA in situ) PMID:27373510
- srd5a3.L: (NF stage 33 and 34, RNA in situ) PMID:27373510
- srebf2.L: (NF stage 35 and 36 to 37/38, RNA in situ) PMID:24155242; (NF stage 32, RNA in situ) PMID:24155242
- sri.S: (NF stage 29 and 30, RNA in situ) PMID:17651506
- srsf1.L: (NF stage 32, RNA in situ) PMID:27396620
- srsf12.L: (NF stage 32, RNA in situ) PMID:18521943
- srsf3.S: (NF stage 32, RNA in situ) PMID:18521943
- ssbp2.L: (NF stage 35 and 36, RNA in situ) PMID:37794075; (NF stage 32, RNA in situ) PMID:37794075
- ssbp4.L: (NF stage 32, RNA in situ) PMID:22196400
- ssr3.S: (NF stage 33 and 34, RNA in situ) PMID:15968585
- st8sia1.L: (NF stage 35 and 36, RNA in situ) PMID:18095347
- stau1.L: (NF stage 32, RNA in situ) PMID:22196400
- stau2.L: (NF stage 32, RNA in situ) PMID:22196400
- stk3.S: (NF stage 45, RNA in situ) PMID:23873372
- stk4.S: (NF stage 45, RNA in situ) PMID:23873372; (NF stage 35 and 36, RNA in situ) PMID:23873372
- strap.L: (NF stage 29 and 30, RNA in situ) PMID:29781215
- sufu.L (SUFU negative regulator of hedgehog signaling L homeolog): (NF stage 32, RNA in situ) PMID:21839734; (NF stage 26, RNA in situ) PMID:21839734
- sulf1.L: (NF stage 33 and 34, RNA in situ) PMID:19059363; (NF stage 28, RNA in situ) PMID:19059363; 2 more
- suz12.S: (NF stage 35 and 36, RNA in situ) PMID:25617436; (NF stage 33 and 34, RNA in situ) PMID:19877271; 2 more
- synj2bp.L: (NF stage 28, RNA in situ) PMID:15606486; (NF stage 28 to 35/36, RNA in situ) PMID:15606486
- tab3.L: (NF stage 35 and 36, RNA in situ) PMID:12403722
- tacc3.L: (NF stage 33 and 34, RNA in situ) PMID:27559128; (NF stage 35 and 36, RNA in situ) PMID:31031646
- tacc3.S: (NF stage 24, RNA in situ) PMID:12204251
- taf1b.L: (NF stage 32, RNA in situ) PMID:21896182
- tbl1xr1.L: (NF stage 32, RNA in situ) PMID:20308572
- tbx1.L: (NF stage 28, RNA in situ) PMID:26613046; (NF stage 28, RNA in situ) PMID:27940157
- tbx1.S: (NF stage 26, RNA in situ) PMID:15736267; (NF stage 24, RNA in situ) PMID:22434732; 7 more
- tbx2.L: (NF stage 21 to 35/36, RNA in situ) PMID:21205791; (NF stage 32 to 33/34, RNA in situ) PMID:15223346; 5 more
- tbx3.L (T-box 3 L homeolog): (NF stage 32, RNA in situ) PMID:30055071; (NF stage 35 and 36, RNA in situ) PMID:22761776; 1 more
- tbx5.S: (NF stage 31 to 32, RNA in situ) PMID:16477648
- tbx6.L: (NF stage 24, RNA in situ) PMID:27576864; (NF stage 28, RNA in situ) PMID:22954963
- tcea1.L: (NF stage 32, RNA in situ) PMID:20308572
- tcea3.S: (NF stage 32, RNA in situ) PMID:10900206
- tcf21.L: (NF stage 35 and 36, RNA in situ) PMID:20431116; (NF stage 28 to 29/30, RNA in situ) PMID:15744669
- tcf3.L: (NF stage 27, RNA in situ) PMID:24801179; (NF stage 31, RNA in situ) PMID:9739131
- tcf7.S (transcription factor 7 S homeolog): (NF stage 32, RNA in situ) PMID:12711535
- tcp1.S: (NF stage 35 and 36, RNA in situ) PMID:8901050
- tead2.S: (NF stage 33 and 34, RNA in situ) PMID:17939122; (NF stage 37 and 38, RNA in situ) PMID:17939122
- tek.L: (NF stage 32, RNA in situ) PMID:24693479
- tf.L: (NF stage 28, RNA in situ) PMID:15977180
- tfap2a.L (transcription factor AP-2 alpha L homeolog): (NF stage 25, RNA in situ) PMID:25583070; (NF stage 25, RNA in situ) PMID:15464575; 6 more
- tgfb1.L: (NF stage 35 and 36, RNA in situ) PMID:10906463; (NF stage 42, RNA in situ) PMID:10906463
- tgfbi.L: (NF stage 32, RNA in situ) PMID:37670778
- tgif1.S: (NF stage 24, RNA in situ) PMID:18816846; (NF stage 18, RNA in situ) PMID:18816846
- thra.L: (NF stage 61, RNA in situ) PMID:9806770
- thrb.L: (NF stage 61, RNA in situ) PMID:9806770
- tia1.L: (NF stage 24 to 27, RNA in situ) PMID:16527256
- tial1.L: (NF stage 27, RNA in situ) PMID:16527256; (NF stage 24 to 27, RNA in situ) PMID:16527256
- tle1.S (transducin like enhancer of split 1 S homeolog): (NF stage 32, RNA in situ) PMID:21089078
- tle4.S: (NF stage 32, RNA in situ) PMID:21089078
- tle5.S: (NF stage 22 to 32, RNA in situ) PMID:21089078
- tlx1.L: (NF stage 32, RNA in situ) PMID:9915574; (NF stage 37 and 38, RNA in situ) PMID:9915574; 2 more
- tmem69.L: (NF stage 35 and 36, RNA in situ) PMID:21069826
- tnfaip1.L: (NF stage 23 to 25, RNA in situ) PMID:24155242; (NF stage 32, RNA in situ) PMID:24155242; 1 more
- tp53.L: (NF stage 26 to 32, RNA in situ) PMID:28634230
- tp63.L: (NF stage 35 and 36, RNA in situ) PMID:11287210
- tpmt.L: (NF stage 32, RNA in situ) PMID:12112470
- tprg1.L: (NF stage 32, RNA in situ) PMID:22196400
- tprkb.L: (NF stage 35 and 36, RNA in situ) PMID:34619372; (NF stage 28, RNA in situ) PMID:34619372
- traf6.S: (NF stage 29 and 30, RNA in situ) PMID:16023795
- trib2.S (tribbles pseudokinase 2 S homeolog): (NF stage 26, RNA in situ) PMID:15328008
- trio.L: (NF stage 28, RNA in situ) PMID:30844509; (NF stage 37 and 38, RNA in situ) PMID:30844509
- trpm7.L: (NF stage 35 and 36, RNA in situ) PMID:21145885
- trpv5.L: (NF stage 35 and 36, RNA in situ) PMID:30326274
- tshz1.S (teashirt zinc finger homeobox 1 S homeolog): (NF stage 26, RNA in situ) PMID:16916510; (NF stage 33 and 34, RNA in situ) PMID:16916510
- tspan3.S (tetraspanin 3 S homeolog): (NF stage 32, RNA in situ) PMID:22940433
- tspan5.L: (NF stage 33 and 34, RNA in situ) PMID:22940433; (NF stage 37 and 38, RNA in situ) PMID:22940433; 1 more
- ttn.L: (NF stage 29 and 30, RNA in situ) PMID:19347954
- ttyh3.S: (NF stage 29 and 30 to 31, RNA in situ) PMID:25541457; (NF stage 33 and 34 to 35/36, RNA in situ) PMID:25541457; 1 more
- twist1.L: (NF stage 25, RNA in situ) PMID:34161771; (NF stage 26 to 28, RNA in situ) PMID:27341758; 4 more
- twist1.S: (NF stage 24 to 32, RNA in situ) PMID:24860994; (NF stage 28, RNA in situ) PMID:26806704; 14 more
- twsg2.S: (NF stage 33 and 34, RNA in situ) PMID:15005575; (NF stage 27, RNA in situ) PMID:15005575
- ube2i.L: (NF stage 32, RNA in situ) PMID:20801111
- ubtf.L: (NF stage 25 to 26, RNA in situ) PMID:35041640; (NF stage 33 and 34, RNA in situ) PMID:35041640; 1 more
- uckl1.L: (NF stage 32 to 37/38, RNA in situ) PMID:21069826
- usf1.S (upstream transcription factor 1 S homeolog): (NF stage 25 to 33/34, RNA in situ) PMID:18585979; (NF stage 33 and 34, RNA in situ) PMID:18585979; 1 more
- usf2.S: (NF stage 33 and 34, RNA in situ) PMID:18585979
- vangl1.L: (NF stage 35 and 36, RNA in situ) PMID:22028899
- vangl2.L: (NF stage 35 and 36, RNA in situ) PMID:22028899
- vcan.L: (NF stage 41, RNA in situ) PMID:18956330; (NF stage 28, RNA in situ) PMID:27241911; 2 more
- vegfa.L: (NF stage 32, RNA in situ) PMID:9286596; (NF stage 28, RNA in situ) PMID:9286596
- ventx2.S: (NF stage 29 and 30, RNA in situ) PMID:10330491
- vgll2.L: (NF stage 29 and 30, RNA in situ) PMID:20712000; (NF stage 37 and 38, RNA in situ) PMID:20712000
- vgll4.L: (NF stage 28 to 29/30, RNA in situ) PMID:25354458
- vim.L (vimentin L homeolog): (NF stage 33 and 34, RNA in situ) PMID:19097195; (NF stage 26 to 32, RNA in situ) PMID:28634230
- vsx1.L: (NF stage 31, RNA in situ) PMID:19059393
- washc2c.L: (NF stage 35 and 36, RNA in situ) PMID:18094028
- wbp11.S: (NF stage 29 and 30, RNA in situ) PMID:25209246
- wbp2nl.L: (NF stage 35 and 36 to 37/38, RNA in situ) PMID:24155242; (NF stage 32, RNA in situ) PMID:24155242
- wdr54.L: (NF stage 28, RNA in situ) PMID:15977180
- wnt11.S: (NF stage 27, RNA in situ) PMID:17240368; (NF stage 32, RNA in situ) PMID:17240368; 7 more
- wnt11b.L: (NF stage 29 and 30, RNA in situ) PMID:29101100
- wnt2b.L: (NF stage 33 and 34, RNA in situ) PMID:22791896; (NF stage 35 and 36, RNA in situ) PMID:22791896; 1 more
- wnt4.L: (NF stage 29 and 30, RNA in situ) PMID:23342169; (NF stage 32, RNA in situ) PMID:12142017; 6 more
- wnt5a.L: (NF stage 35 and 36, RNA in situ) PMID:22028899; (NF stage 28, RNA in situ) PMID:21663658
- wnt6.S: (NF stage 33 and 34 to 35/36, RNA in situ) PMID:18224714; (NF stage 43, RNA in situ) PMID:18224714; 4 more
- wnt7b.L (Wnt family member 7B L homeolog): (NF stage 35 and 36, RNA in situ) PMID:22028899
- wnt9b.2.L: (NF stage 35 and 36, RNA in situ) PMID:22028899
- xa-1.L: (NF stage 35 and 36, RNA in situ) PMID:9375795
- XB5802829.S: (NF stage 29 and 30, RNA in situ) PMID:7585965
- xmc.S: (NF stage 29 and 30, RNA in situ) PMID:11900970
- xxylt1.S: (NF stage 24 to 33/34, RNA in situ) PMID:25403746
- yes1.L: (NF stage 28 to 31, RNA in situ) PMID:19123139; (NF stage 31, RNA in situ) PMID:19123139; 1 more
- zbtb11.S: (NF stage 27, RNA in situ) PMID:12112470
- zbtb33.S: (NF stage 37 and 38, RNA in situ) PMID:19158185
- zc3h15.L: (NF stage 32, RNA in situ) PMID:15676025
- zeb1.L: (NF stage 26 to 32, RNA in situ) PMID:28634230
- zeb2.L: (NF stage 28, RNA in situ) PMID:18182442
- zeb2.S: (NF stage 31, RNA in situ) PMID:17442301
- zfand6.S: (NF stage 32, RNA in situ) PMID:24623074
- zfp36l1.L: (NF stage 28, RNA in situ) PMID:23342169
- zfp36l2.S: (NF stage 35 and 36, RNA in situ) PMID:23342169
- zmym2.L: (NF stage 32, RNA in situ) PMID:22196400
- zmym3.L: (NF stage 32, RNA in situ) PMID:22196400
- znf367.L: (NF stage 40, RNA in situ) PMID:30087422; (NF stage 27, RNA in situ) PMID:30087422
- znf423.L: (NF stage 33 and 34, RNA in situ) PMID:20547764

Identifier: XAO:0000096
Parent terms: is a multi-tissue structure; part of head; part of pharyngeal region
